Organism: Caenorhabditis elegans
Source: Gene Ontology annotations
Aspect: molecular function
Evidence codes: IBA biological aspect of ancestor; IEA electronic annotation

Genes annotated directly (1):
- hmgr-1 (3-hydroxy-3-methylglutaryl coenzyme A reductase): enables, IEA; IBA

GO term: hydroxymethylglutaryl-CoA reductase (NADPH) activity
Catalysis of the reaction: (R)-mevalonate + CoA + 2 NADP+ = (S)-3-hydroxy-3-methylglutaryl-CoA + 2 H+ + 2 NADPH.
Identifier: GO:0004420
Parent terms: is a oxidoreductase activity, acting on the CH-OH group of donors, NAD or NADP as acceptor
